# slx1-slx4 complex

Organism: Homo sapiens
Source: Harmonizome dataset COMPARTMENTS Text-mining Protein Localization Evidence Scores
Set type: cellular component
Association: protein-cellular component associations from automated text-mining of biomedical literature
Measurement: association by text-mining

A heterodimeric protein complex that possesses an endonuclease activity that specifically cleaves certain types of branched DNA structures; because such structures often form during the replication ribosomal DNA (rDNA) repeats, the complex plays a role in the maintenance of rDNA. The subunits are known as Slx1 and Slx 4 in budding and fission yeasts, and are conserved in eukaryotes. (Gene Ontology, GO_0033557)

Genes (23):
GEN1 SLX4 MUS81 RMI2 RMI1 GPR148 SLX4IP EME1 TERF2IP ERCC4 MLH3 ERCC1 TERF2 BLM ATR ERCC5 EXO1 TOP3A RAD52 ATM MLH1 CHEK1 PLK1
